PD229842
Homo sapiens, Probes & Drugs

Targets (9):
- RORC (RAR related orphan receptor C): biochemical pActivity 4.85
- F2 (coagulation factor II, thrombin): biochemical pActivity 4.48
- GFER (growth factor, augmenter of liver regeneration): biochemical pActivity 6.11
- MEN1 (menin 1): biochemical pActivity 4.6
- PSMD14 (proteasome 26S subunit, non-ATPase 14): biochemical pActivity 4.54
- MAPT (microtubule associated protein tau): biochemical pActivity 5.0
- M1AAP: biochemical pActivity 4.12
- PKM (pyruvate kinase M1/2): biochemical pActivity 4.4
- KMT2A (lysine methyltransferase 2A): biochemical pActivity 5.05
